TG(15:0/20:3n6/20:3n6)
Homo sapiens, Harmonizome dataset HMDB Metabolites of Enzymes

Link: http://www.hmdb.ca/metabolites/HMDB43499
Set type: metabolite
Association: protein-metabolite associations by manual literature curation
Measurement: association by literature curation

Genes (34):
PNPLA3, DGAT2, CPT1B, PNPLA4, CPT2, P4HB, CEL, APOA4, LIPE, APOA5, LIPF, PLB1, APOB, MOGAT2, LIPG, CES1, PNLIP, CETP, LIPC, PNLIPRP2, APOE, MTTP, MOGAT1, LIPA, APOC3,
DGAT1, SLC27A1, MOGAT3, LPL, PNLIPRP1, APOA1, CPT1A, CD36, MGLL
